regulation of conjugation with cellular fusion
Saccharomyces cerevisiae S288C, Gene Ontology annotations

Any process that modulates the rate or frequency of conjugation with cellular fusion.

Identifier: GO:0031137
Parent terms: is a regulation of reproductive process
Regulates: regulates conjugation with cellular fusion
Child terms with annotated genes: negative regulation of conjugation with cellular fusion (2); positive regulation of conjugation with cellular fusion (1)
Aspect: biological process
Evidence codes: IBA biological aspect of ancestor

Genes annotated directly (2):
- MDS3 (Mds3p): involved in, IBA
- PMD1 (Pmd1p): involved in, IBA

Further genes annotated to more specific terms (3):
PRR1, SUT1, PRR2
